# protein hexamerization

Organism: Macaca mulatta
Source: Gene Ontology annotations
Aspect: biological process
Evidence codes: IEA electronic annotation

The formation of a protein hexamer, a macromolecular structure consisting of six noncovalently associated identical or nonidentical subunits.

Genes annotated directly: involved in, IEA (11):
FIGNL1, LETM1, LRRC8A, LRRC8C, LRRC8D, MAT2A, PRPS2, SPAST, TWNK, UGDH, YME1L1

Identifier: GO:0034214
Synonyms: protein hexamer assembly; protein hexamer biosynthesis; protein hexamer biosynthetic process; protein hexamer formation
Parent terms: is a protein complex oligomerization
